# severe combined immunodeficiency

Organism: Mus musculus
Source: Rat Genome Database disease ontology annotations
Evidence codes: IAGP association of genotype and phenotype; IMP mutant phenotype; ISO sequence orthology

A combined T cell and B cell immunodeficiency that is caused by a defect in infection-fighting immune cells resulting in individuals with non-functional immune systems.

Genes annotated directly (38):
- Dock8 (dedicator of cytokinesis 8): ISO from ClinVar PMID:14722525
- Cd3g (CD3 antigen, gamma polypeptide): ISO from ClinVar PMID:1635567
- Lig4 (ligase IV, DNA, ATP-dependent): ISO from ClinVar PMID:28492532
- Vdac2 (voltage-dependent anion channel 2): ISO from ClinVar PMID:25741868
- Ptprc (protein tyrosine phosphatase receptor type C): ISO from ClinVar; ISO PMID:11145714
- Rfxank (regulatory factor X-associated ankyrin-containing protein): ISO PMID:12618906
- Naa10 (N(alpha)-acetyltransferase 10, NatA catalytic subunit): ISO from ClinVar PMID:25741868
- Mthfd1 (methylenetetrahydrofolate dehydrogenase (NADP+ dependent), methenyltetrahydrofolate cyclohydrolase, formyltetrahydrofolate synthase): ISO from ClinVar PMID:21813566
- Dclre1c (DNA cross-link repair 1C): ISO from ClinVar PMID:11336668 | susceptibility, ISO PMID:11336668
- Kdm2b (lysine (K)-specific demethylase 2B): ISO from ClinVar PMID:25741868
- Inpp5d (inositol polyphosphate-5-phosphatase D): ISO from ClinVar PMID:25741868
- Nhej1 (non-homologous end joining factor 1): ISO from ClinVar PMID:16439204
- Cd3e (CD3 antigen, epsilon polypeptide): ISO from CTD PMID:15546002; ISO from ClinVar PMID:15546002
- Prkdc (protein kinase, DNA activated, catalytic polypeptide): IAGP PMID:9122213; ISO PMID:22981234
- Tfrc (transferrin receptor): ISO from CTD PMID:26642240
- Rac2 (Rac family small GTPase 2): ISO from ClinVar PMID:25741868
- Pgm3 (phosphoglucomutase 3): ISO from ClinVar PMID:17548465
- Clcn5 (chloride channel, voltage-sensitive 5): ISO from ClinVar PMID:25741868
- Pnp2 (purine-nucleoside phosphorylase 2): ISO from ClinVar PMID:1384322
- Myoc (myocilin): ISO from ClinVar PMID:10545602
- Rag1 (recombination activating 1): ISO from ClinVar PMID:10891452; ISO PMID:23136839; ISO PMID:23150522; 2 more
- Rag2 (recombination activating gene 2): ISO from ClinVar PMID:10777560; ISO PMID:30206106; ISO PMID:8810255
- Il2rg (interleukin 2 receptor, gamma chain): ISO from ClinVar PMID:17576681; ISO PMID:7557965
- Epo (erythropoietin): IMP PMID:19826948
- Rfx5 (regulatory factor X, 5 (influences HLA class II expression)): ISO from ClinVar PMID:10079298; ISO PMID:7744245; ISO PMID:9401005
- Zap70 (zeta-chain (TCR) associated protein kinase): ISO from ClinVar PMID:27759478; ISO PMID:8124727; ISO from CTD PMID:8202713
- Chd7 (chromodomain helicase DNA binding protein 7): ISO from ClinVar PMID:25741868
- Il2 (interleukin 2): ISO PMID:2342538
- Ak2 (adenylate kinase 2): ISO from CTD PMID:19043416; ISO from ClinVar PMID:34814161
- Jak3 (Janus kinase 3): ISO from ClinVar PMID:10900158; ISO from CTD PMID:15220007 | treatment, IMP PMID:9427607
- Myh7 (myosin, heavy polypeptide 7, cardiac muscle, beta): ISO from ClinVar PMID:10521296
- Cd247 (CD247 antigen): ISO from ClinVar PMID:17170122
- Ciita (class II transactivator): ISO from ClinVar PMID:28492532
- Cd3d (CD3 antigen, delta polypeptide): ISO PMID:14602880; ISO from CTD PMID:15546002; ISO from ClinVar PMID:17576681
- Ada (adenosine deaminase): ISO from ClinVar PMID:16825284; ISO PMID:8227344
- Il7r (interleukin 7 receptor): ISO from ClinVar PMID:15661025; ISO PMID:9843216
- Lck (lck proto-oncogene, Src family tyrosine kinase): ISO from ClinVar PMID:27748010
- Tapbp (TAP binding protein): ISO PMID:12149238

Genes annotated directly: ISO from ClinVar (5):
Coro1a, Ikbkb, Stk4, Foxn1, Malt1

Further genes annotated to more specific terms (20):
Acvrl1, Aldh4a1, Arid1b, Bcl11b, Card11, Ctps1, Extl3, Kif7, Mcee, Nbn, Orai1, Pibf1, Psmb10, Rfxap, Rhoh, Sall4, Stim1, Tap1, Tap2, Txndc15

Identifier: DOID:627
Synonyms: Bare Lymphocyte Syndrome; bare lymphocyte syndromes; combined T and B cell inborn immunodeficiency; familial reticuloendothelioses; Familial Reticuloendotheliosis; SCID
Parent terms: is a combined immunodeficiency; is a Infant, Newborn, Diseases; is a DNA Repair-Deficiency Disorders
Child terms with annotated genes: MHC class I deficiency (3); Omenn syndrome (3); recombinase activating gene 1 deficiency (1); recombinase activating gene 2 deficiency (1); X-linked severe combined immunodeficiency (1); CD3epsilon deficiency (1); coronin-1A deficiency (3); reticular dysgenesis (1); T-cell immunodeficiency, congenital alopecia, and nail dystrophy (1); severe combined immunodeficiency 105 (1); immunodeficiency 121 (1); severe combined immunodeficiency 124 (1); severe combined immunodeficiency with sensitivity to ionizing radiation (3); severe combined immunodeficiency, autosomal recessive, T cell-negative, B cell-negative, NK cell-positive (8); severe combined immunodeficiency 104 (5); immunodeficiency 22 (1); immunodeficiency 24 (1); immunodeficiency 48 (1); immunodeficiency 11A (1); immunodeficiency 15B (1); immunodeficiency 26 (1); immunodeficiency 10 (1); immunodeficiency 19 (1); immunodeficiency 9 (1); immunodeficiency 49 (1); adenosine deaminase deficiency (5); MHC class II deficiency (6); T-Cell Immunodeficiency, Recurrent Infections, and Autoimmunity with or without Cardiac Malformations (1); Immunoskeletal Dysplasia with Neurodevelopmental Abnormalities (1); Short-Limb Skeletal Dysplasia with Severe Combined Immunodeficiency (1); Severe Combined Immunodeficiency, Autosomal Recessive, T Cell-Negative, B Cell-Positive, NK Cell-Negative (1)
